# PMC4636226-pone.0141171.s004.xls-Genes UP mRNA-Unnamed 29

Organism: Homo sapiens
Source: Enrichr library Rummagene signatures
Set type: gene sets mined from supplementary tables of open-access papers
Resource: https://rummagene.com/

Labelled up (51):
- A1BG (alpha-1-B glycoprotein)
- ABCA7 (ATP binding cassette subfamily A member 7)
- ADTRP (androgen dependent TFPI regulating protein)
- ANTKMT (adenine nucleotide translocase lysine methyltransferase)
- CCNL1 (cyclin L1)
- CD8B (CD8 subunit beta)
- CD8B2 (CD8B family member 2)
- CENPK (centromere protein K)
- CISH (cytokine inducible SH2 containing protein)
- CLK1 (CDC like kinase 1)
- CSRNP1 (cysteine and serine rich nuclear protein 1)
- CTSG (cathepsin G)
- DACT1 (dishevelled binding antagonist of beta catenin 1)
- DEFA5 (defensin alpha 5)
- DUSP1 (dual specificity phosphatase 1)
- ELANE (elastase, neutrophil expressed)
- FOS (Fos proto-oncogene, AP-1 transcription factor subunit)
- GADD45A (growth arrest and DNA damage inducible alpha)
- GPR171 (G protein-coupled receptor 171)
- HBA1 (hemoglobin subunit alpha 1)
- HBA2 (hemoglobin subunit alpha 2)
- HBB (hemoglobin subunit beta)
- HBD (hemoglobin subunit delta)
- HBE1 (hemoglobin subunit epsilon 1)
- HLA-DRA (major histocompatibility complex, class II, DR alpha)
- IFNGR2 (interferon gamma receptor 2)
- IFRD1 (interferon related developmental regulator 1)
- JUN (Jun proto-oncogene, AP-1 transcription factor subunit)
- JUNB (JunB proto-oncogene, AP-1 transcription factor subunit)
- LYZ (lysozyme)
- MPO (myeloperoxidase)
- MYB (MYB proto-oncogene, transcription factor)
- NFKBIZ (NFKB inhibitor zeta)
- NR4A2 (nuclear receptor subfamily 4 group A member 2)
- OSM (oncostatin M)
- PDE4B (phosphodiesterase 4B)
- PER1 (period circadian regulator 1)
- PRTN3 (proteinase 3)
- RSRP1 (arginine and serine rich protein 1)
- S100A8 (S100 calcium binding protein A8)
- S100A9 (S100 calcium binding protein A9)
- S100B (S100 calcium binding protein B)
- SESN1 (sestrin 1)
- SGK1 (serum/glucocorticoid regulated kinase 1)
- SH3YL1 (SH3 and SYLF domain containing 1)
- SOCS1 (suppressor of cytokine signaling 1)
- SOCS2 (suppressor of cytokine signaling 2)
- TAMALIN (trafficking regulator and scaffold protein tamalin)
- TCL1A (TCL1 family AKT coactivator A)
- UGCG (UDP-glucose ceramide glucosyltransferase)
- UHRF2 (ubiquitin like with PHD and ring finger domains 2)

Study: PMC4636226
